Structure: V2L.p
Species: Caenorhabditis elegans
Database: WormBase anatomy annotations
Description: post-embryonic cell of pedigree V2L.p
Identifier: WBbt:0007404
Parent terms: is a post-embryonic cell

Genes expressed here (3):
- egl-18 (Putative transcription factor egl-18): WBPaper00053295
- elt-1 (GATA-type domain-containing protein;Transcription factor elt-1): WBPaper00053295
- mcm-4 (DNA replication licensing factor mcm-4): WBPaper00037904
